Organism: Mus musculus
Source: Gene Ontology annotations
Aspect: cellular component
Evidence codes: IDA direct assay; IEA electronic annotation; ISO sequence orthology

Genes annotated directly (4):
- Ccin (calicin): located in, IDA PMID:36546111; IEA; ISO
- Cylc2 (cylicin, basic protein of sperm head cytoskeleton 2): located in, IDA PMID:38013430; IEA
- Capzb (capping actin protein of muscle Z-line subunit beta): located in, IEA
- Cylc1 (cylicin, basic protein of sperm head cytoskeleton 1): located in, IDA PMID:38573307; IEA; ISO

GO term: cytoskeletal calyx
A large cytoskeletal structure located at the posterior end of the perinuclear theca of a mammalian sperm head. The nucleus is tightly associated with the calyx, which contains calicin and basic cylicin proteins.
Identifier: GO:0033150
Parent terms: is a cellular anatomical structure; part of perinuclear theca
